# agammaglobulinemia

Organism: Xenopus tropicalis
Source: Alliance of Genome Resources disease annotations
Evidence codes: IEA electronic annotation

A B cell deficiency that is caused by a reduction in all types of gamma globulins.

Associated genes (3):
- btk (Bruton tyrosine kinase): implicated via orthology, IEA based on BTK (Hsa)
- blnk (B cell linker): implicated via orthology, IEA based on BLNK (Hsa)
- lrrc8a (leucine rich repeat containing 8 VRAC subunit A): implicated via orthology, IEA based on LRRC8A (Hsa)

Further genes annotated to more specific terms (38):
ada.2, tcf3, sec61a1, cd79a, fcrla, prkcd, ms4a1, fcgr1, nfkb1, dclre1c, XB5960289, icos, mbl2, sel1l, cd81, LOC100494132, il21r, lrba, cd19, cd79b, pecam1, pik3r1, fcrlb, mhc2-dab, ikzf1,
hyou1, sh3kbp1, spi1, XB5734592, nfkb2, c4bpa.2, LOC116406860, LOC100494460, irf2bp2, LOC116406858, tnfrsf11a, slc39a7, ada

Identifier: DOID:2583
Synonyms: agammaglobulinemias; hypogammaglobulinemia; hypogammaglobulinemias; mu heavy chain deficiency
Parent terms: is a monogenic disease; is a lymphoproliferative syndrome; is a B cell deficiency; is a blood protein disease
Child terms with annotated genes: agammaglobulinemia 4 (1); isolated growth hormone deficiency type III (1); neurodevelopmental disorder with hypotonia, poor growth, dysmorphic facies, and agammaglobulinemia (1); agammaglobulinemia 5 (1); agammaglobulinemia 1 (1); agammaglobulinemia 3 (1); agammaglobulinemia 6 (1); agammaglobulinemia 7 (1); agammaglobulinemia 9 (1); agammaglobulinemia 10 (1); autosomal recessive osteopetrosis 7 (1); immunodeficiency 59 (1); common variable immunodeficiency (25); X-linked agammaglobulinemia (3); adenosine deaminase deficiency (2); Agammaglobulinemia 8 (1)
